# immune response-regulating cell surface receptor signaling pathway

Organism: Bos taurus
Source: Gene Ontology annotations
Aspect: biological process
Evidence codes: IBA biological aspect of ancestor; IEA electronic annotation

The series of molecular signals initiated by an extracellular ligand binding to a receptor on the surface of the target cell capable of activating, perpetuating, or inhibiting an immune response.

Genes annotated directly (3):
- CD40 (CD40 molecule): involved in, IBA
- VAV1 (vav guanine nucleotide exchange factor 1): involved in, IBA
- BTLA (B and T lymphocyte associated): involved in, IEA

Further genes annotated to more specific terms (129):
- A0A3Q1LRK4
- A0A3Q1LWA7
- A0A3Q1M4A5
- ABL1 (ABL proto-oncogene 1, non-receptor tyrosine kinase)
- AKT1 (AKT serine/threonine kinase 1)
- BAG6 (BAG cochaperone 6)
- BCAR1 (BCAR1 scaffold protein, Cas family member)
- BLK (BLK proto-oncogene, Src family tyrosine kinase)
- BLNK (B cell linker)
- BMX (BMX non-receptor tyrosine kinase)
- BTN1A1 (butyrophilin subfamily 1 member A1)
- C3 (complement C3)
- C3AR1 (complement C3a receptor 1)
- C5AR1 (complement C5a receptor 1)
- C5AR2 (complement C5a receptor 2)
- CD14 (CD14 molecule)
- CD19 (CD19 molecule)
- CD247 (CD247 molecule)
- CD276 (CD276 molecule)
- CD28 (CD28 molecule)
- CD3E (CD3 epsilon subunit of T-cell receptor complex)
- CD3G (CD3 gamma subunit of T-cell receptor complex)
- CD4 (CD4 molecule)
- CD79A (CD79a molecule)
- CD8A (CD8 subunit alpha)
- CLEC12B (C-type lectin domain family 12 member B)
- CLEC7A (C-type lectin domain containing 7A)
- CMKLR1 (chemerin chemokine-like receptor 1)
- CTLA4 (cytotoxic T-lymphocyte associated protein 4)
- DENND1B (DENN domain containing 1B)
- E1BIH3
- E1BNM1
- ECSIT (ECSIT signaling integrator)
- EIF2B1 (eukaryotic translation initiation factor 2B subunit alpha)
- EIF2B2 (eukaryotic translation initiation factor 2B subunit beta)
- EIF2B3 (eukaryotic translation initiation factor 2B subunit gamma)
- EIF2B4 (eukaryotic translation initiation factor 2B subunit delta)
- EIF2B5 (eukaryotic translation initiation factor 2B subunit epsilon)
- FCAR (Fc alpha receptor)
- FCER1G (Fc epsilon receptor Ig)
- FCGR1A (Fc gamma receptor Ia)
- FCGR2A (Fc fragment of IgG receptor IIa)
- FCGR2B (Fc gamma receptor IIb)
- FCGR3A (Fc fragment of IgG, low affinity IIIa, receptor (CD16a))
- FCHO1 (FCH and mu domain containing endocytic adaptor 1)
- FCMR (Fc mu receptor)
- FER (FER tyrosine kinase)
- FYB2 (FYN binding protein 2)
- FYN (FYN proto-oncogene, Src family tyrosine kinase)
- G5E5B4
- GATA3 (GATA binding protein 3)
- GPLD1 (glycosylphosphatidylinositol specific phospholipase D1)
- GPR33 (G protein-coupled receptor 33)
- GRB2 (growth factor receptor bound protein 2)
- IFNG (interferon gamma)
- IRAK1 (interleukin 1 receptor associated kinase 1)
- KIR3DL2 (killer cell immunoglobulin-like receptor, three domains, long cytoplasmic tail, 2)
- KIR3DS1 (killer cell immunoglobulin-like receptor, three domains, short cytoplasmic tail, 1)
- KIT (KIT proto-oncogene, receptor tyrosine kinase)
- KLHL6 (kelch like family member 6)
- KLRC1 (killer cell lectin-like receptor subfamily C, member 1)
- KLRD1 (killer cell lectin-like receptor subfamily D, member 1)
- LAT (linker for activation of T cells)
- LAT2 (linker for activation of T cells family member 2)
- LAX1 (lymphocyte transmembrane adaptor 1)
- LBP (lipopolysaccharide binding protein)
- LCK (LCK proto-oncogene, Src family tyrosine kinase)
- LCP2 (lymphocyte cytosolic protein 2)
- LOC100848575 (killer cell lectin-like receptor subfamily E member 1)
- LOC100852061 (killer cell immunoglobulin-like receptor 2DS2)
- LOC101905403 (killer cell lectin-like receptor subfamily I member 1)
- LOC504295 (butyrophilin-like protein 1-like)
- LOC513869 (NKG2-A/NKG2-B type II integral membrane protein)
- LOC617565 (LINE-1 retrotransposable element ORF2 protein)
- LY96 (lymphocyte antigen 96)
- LYN (LYN proto-oncogene, Src family tyrosine kinase)
- MALT1 (MALT1 paracaspase)
- MBL2 (mannose binding lectin 2)
- MEF2C (myocyte enhancer factor 2C)
- MOG (myelin oligodendrocyte glycoprotein)
- MS4A1 (membrane spanning 4-domains A1)
- MYD88 (MYD88 innate immune signal transduction adaptor)
- MYO1G (myosin IG)
- NCKAP1L (NCK associated protein 1 like)
- NCR1 (natural cytotoxicity triggering receptor 1)
- NFAM1 (NFAT activating protein with ITAM motif 1)
- NFKBIZ (NFKB inhibitor zeta)
- NKG2C (NKG2C protein)
- NMI (N-myc and STAT interactor)
- NR4A3 (nuclear receptor subfamily 4 group A member 3)
- PIGR (polymeric immunoglobulin receptor)
- PLCG2 (phospholipase C gamma 2)
- PLEKHA1 (pleckstrin homology domain containing A1)
- PRAM1 (PML-RARA regulated adaptor molecule 1)
- PRKCB (protein kinase C beta)
- PRKCE (protein kinase C epsilon)
- PRKD2 (protein kinase D2)
- PTPN22 (protein tyrosine phosphatase non-receptor type 22)
- PTPRC (protein tyrosine phosphatase receptor type C)
- RAB11FIP2 (RAB11 family interacting protein 2)
- RBCK1 (RANBP2-type and C3HC4-type zinc finger containing 1)
- RC3H1 (ring finger and CCCH-type domains 1)
- RC3H2 (ring finger and CCCH-type domains 2)
- RELA (RELA proto-oncogene, NF-kB subunit)
- RGCC (regulator of cell cycle)
- RIPK2 (receptor interacting serine/threonine kinase 2)
- RNF31 (ring finger protein 31)
- S100A14 (S100 calcium binding protein A14)
- SH2B2 (SH2B adaptor protein 2)
- SKAP1 (src kinase associated phosphoprotein 1)
- STOML2 (stomatin like 2)
- SYK (spleen associated tyrosine kinase)
- TBK1 (TANK binding kinase 1)
- TEC (tec protein tyrosine kinase)
- THEMIS (thymocyte selection associated)
- TICAM1 (TIR domain containing adaptor molecule 1)
- TICAM2 (TIR domain containing adaptor molecule 2)
- TIRAP (TIR domain containing adaptor protein)
- TLR4 (toll like receptor 4)
- TMIGD2 (transmembrane and immunoglobulin domain containing 2)
- TNFRSF21 (TNF receptor superfamily member 21)
- TNIP2 (TNFAIP3 interacting protein 2)
- TRAF6 (TNF receptor associated factor 6)
- TXK (TXK tyrosine kinase)
- TYROBP (transmembrane immune signaling adaptor TYROBP)
- VAV3 (vav guanine nucleotide exchange factor 3)
- WNK1 (WNK lysine deficient protein kinase 1)
- ZAP70 (zeta chain of T cell receptor associated protein kinase 70)
- ZC3H12A (zinc finger CCCH-type containing 12A)

Identifier: GO:0002768
Synonyms: immune response-regulating cell surface receptor signalling pathway
Parent terms: is a immune response-regulating signaling pathway; is a cell surface receptor signaling pathway
Child terms with annotated genes: immune response-activating cell surface receptor signaling pathway (110); immune response-inhibiting cell surface receptor signaling pathway (10); Fc receptor signaling pathway (14)
